# NOBOX (NOBOX oogenesis homeobox)

Organism: Homo sapiens
Source: ChEA3 tissue library, urinary
Content: genes co-expressed with the factor in samples of this tissue

Co-expressed genes (300):
RP11-1021N1.1, RAB37, SPATA31E3P, PRMT7, DNM1P47, RP11-161P17.2, CTD-2369P2.10, ATP5PD, SAMD13, RARRES2P10, ATP7B, HS3ST2, RP11-419L9.1, CTB-159G17.4, PLA2G10, EML2, FBXO9, ZNF485, GOLGA2P9, ABCD1P2, CD6, NDRG3, AC010141.4, FBXO46, MICA,
OR8J1, SLC29A4P2, ZMAT5, AP3B2, ASAH2B, PHLDB3, ARGFXP1, RP11-498M14.2, REXO1L2P, NRSN1, ITGA7, CNN2P7, AC005086.3, RP11-241F15.5, NOX5, H4C16, KRT17P2, RP11-955H22.4, AC007064.29, DUX4L25, RP11-1109M24.12, OSBPL10, ZNF500, MRPL20, DUX4L26,
TSPY11P, ODAD1, EIF1AD, MTCYBP1, DACT3, CST13P, KAT8, DUX4L18, GPR137C, ZNF624, FAM166AP6, DUX4L33, UAP1L1, COX5BP8, RP11-147B8.4, DUX4L16, EFCAB12, ZNF736P3Y, NUGGC, AC007322.3, RAC1P6, CCER1, SAPCD2P2, SMIM1, CTC-360J11.7,
IGHV3-30-2, MAS1LP2, C16orf54, H4C5, ANAPC2, OR6N1, RARRES2P9, KIAA0586, RP1-172I22.1, RP11-19H6.1, RP13-379L11.3, CT476828.20, STMN1P2, ADAMTS17, MZB1, AP000567.27, CU104787.1, DUX4L19, TRBV1, H4C2, MARK4, IRX1P1, AC004076.9, GRAMD4P1, SLC1A6,
KRTAP2-5P, AC009947.2, KATNIP, RP11-62L10.1, ARHGAP10, IGKV2D-23, CLUHP8, RP11-368M16.10, ABHD17AP7, VN1R33P, ACTR3BP1, SPCS1, SLC38A9, OR4K14, OR10K1, OR5G5P, RP11-583F24.3, RP11-321E2.12, LINC02914, RP11-1166P10.6, LELP1, LL22NC03-22A12.9, TARS2P1, H4C8, BLTP3A,
TSPY13P, AKR1E2, RP11-321E2.2, RARRES2P6, SLC25A1P4, POU3F2, RP11-434H6.2, CT476828.21, CT476828.5, RP11-177B4.1, RP1-85D24.2, CTD-2522B17.8, OR5AP2, RP11-432M8.5, KRTAP21-4P, TAS2R16, CRPPA, CDC27P1, EEF1AKMT1, H4C11, H2AC21, MARK2P13, OR6C4, NEFHP1, ZSWIM1,
DUX4L35, MED15P7, INMT, OR4M1, H4C3, TSNARE1, GSX1, CCDC134, CACNA1G, RP11-285M22.2, IFT43, CBX1P5, AC079355.1, DUX4L4, CIRBP, CHEK2P2, OR5L2, AC104057.1, RGS9, KLF18, IL27RA, HMGA1P7, OR4A9P, RP11-432M8.20, YY1AP1,
SLC30A4, FBXW4, PLCD4, RP11-506B6.5, PRR20A, PRR20B, PRR20D, PRR20E, CDYL, RP4-717M23.2, CH507-154B10.3, CCDC60, TSPY25P, CFD, FGGY, IGHVII-31-1, RP11-22N12.2, IFNL4, KRTAP10-7, FXNP1, IGKV2D-14, OR6C6, ROCK1P1, GSTT1, DUX4L17,
TOR3A, ARHGAP23P1, ICA1L, RP11-598G2.1, ZFPM2, H4C4, GUSBP9, KCNN2, RELL1, RP11-32B5.5, RP11-109F19.1, MICOS10-NBL1, MCF2L2, PRKAG1, KRTAP4-5, PGAM1P13, RP5-1121H13.1, ANHX, POLR3KP2, RP11-460E7.8, DUX4L34, MARCKSL1P2, CAMK2G, RP11-313P13.4, AC004987.10,
H4C1, CSTPP1, H4C6, NMNAT1, OR10N1P, SPATA31A1, RP11-822E23.6, TRAJ60, S1PR3, FCHO2, ZNF85, RP11-1415C14.4, RP11-392L5.2, CTD-2007F2.1, FTLP13, COX6B1P7, PLEKHG6, FOXF2, MTND6P20, RP5-1116H23.1, TRIM77BP, DRD5P2, MED15P1, HSPB9, C1QL1P1,
DUX4L45, TMCC1, OR10G3, CEP70, SCMH1, OR5M8, RP11-580J4.1, UBXN7, RP11-435I3.1, SLC28A2, RP11-632K20.6, RP11-24P24.1, OR6J1, DISP2, ZNF609, GAD2, H2BC4, CTD-2230M5.3, RP13-279N23.2, AC105342.1, CLXN, OR4N2, OR4Q2, AC079395.1, CSHL1,
OPN1LW, RP11-228O6.2, CCDC9, BMP8B, RABEPKP1, FAM185A, IGHVIII-26-1, TBC1D3P6, RP11-216M21.1, TRBV25OR9-2, RCC2P5, PGM5, CEACAM16, RP11-72M10.5, RP11-12A20.6, STK11IP, POM121L12, DAZ3, YRDCP3, TRIM60P16, RP11-589M2.1, BANP, STMP1, GRAMD4P2, WIPI1
